Organism: Xenopus laevis
Source: Alliance of Genome Resources disease annotations
Evidence codes: IEA electronic annotation

Associated genes (2):
- tpm2.S (tropomyosin 2 S homeolog): implicated via orthology, IEA based on TPM2 (Hsa)
- tpm2.L (tropomyosin 2 L homeolog): implicated via orthology, IEA based on TPM2 (Hsa)

Disease: distal arthrogryposis type 1A
A distal arthrogryposis type 1 that has material basis in heterozygous mutation in the TPM2 gene on chromosome 9p13.3.
Identifier: DOID:0111597
Synonyms: DA1A
Parent terms: is a autosomal dominant disease; is a distal arthrogryposis type 1
